# rRNA (adenine-N6,N6-)-dimethyltransferase activity

Organism: Dictyostelium discoideum
Source: Gene Ontology annotations
Aspect: molecular function
Evidence codes: IBA biological aspect of ancestor; IEA electronic annotation

Catalysis of the dimethylation of two adjacent adenine residues in a rRNA, using S-adenosyl-L-methionine as a methyl donor.

Genes annotated directly (2):
- DDB_G0286199 (hypothetical protein): enables, IEA; IBA
- dimt1l (dimethyladenosine transferase): enables, IEA; IBA

Identifier: GO:0000179
Synonyms: 18S rRNA dimethylase activity; dimethyladenosine transferase activity; S-adenosylmethionine-6-N', N'-adenosyl(rRNA) dimethyltransferase activity
Parent terms: is a N-methyltransferase activity; is a rRNA (adenine) methyltransferase activity
Child terms with annotated genes: 18S rRNA (adenine(1779)-N(6)/adenine(1780)-N(6))-dimethyltransferase activity (1)
